Organism: Bos taurus
Source: Gene Ontology annotations
Aspect: biological process
Evidence codes: IEA electronic annotation; ISS sequence or structural similarity

Genes annotated directly (2):
- ABCD2 (ATP binding cassette subfamily D member 2): involved in, IEA
- DEGS1 (delta 4-desaturase, sphingolipid 1): involved in, ISS; IEA

Further genes annotated to more specific terms (5):
- FA2H (fatty acid 2-hydroxylase)
- MYRF
- NDRG1 (N-myc downstream regulated 1)
- PRX (periaxin)
- SOD1 (superoxide dismutase 1)

GO term: myelin maintenance
The process of preserving the structure and function of mature myelin. This includes maintaining the compact structure of myelin necessary for its electrical insulating characteristics as well as the structure of non-compact regions such as Schmidt-Lantermann clefts and paranodal loops. This does not include processes responsible for maintaining the nodes of Ranvier, which are not part of the myelin sheath.
Identifier: GO:0043217
Synonyms: myelin sheath maintenance
Parent terms: is a plasma membrane organization; part of myelination
Child terms with annotated genes: central nervous system myelin maintenance (2); peripheral nervous system myelin maintenance (3)
